Organism: Mus musculus
Source: ChIP-Atlas target genes
Method: ChIP-seq peaks within 1 kb of the transcription start site, averaged over public experiments; at most 1,000 genes are listed

Genes ranked by mean peak score (55):
- Atg4c (autophagy related 4C, cysteine peptidase)
- Asmt (acetylserotonin O-methyltransferase)
- Oasl1 (2'-5' oligoadenylate synthetase-like 1)
- Lmo1 (LIM domain only 1)
- Pcdh15 (protocadherin 15)
- Zc3h12c (zinc finger CCCH type containing 12C)
- Hspe1 (heat shock protein 1 (chaperonin 10))
- Hspd1 (heat shock protein 1 (chaperonin))
- Ascl1 (achaete-scute family bHLH transcription factor 1)
- Pgk1 (phosphoglycerate kinase 1)
- F2rl2 (coagulation factor II thrombin receptor like 2)
- Xpnpep3 (X-prolyl aminopeptidase 3, mitochondrial)
- St13 (suppression of tumorigenicity 13)
- Gm4791 (predicted gene 4791)
- Mtrnr2l7 (mt-Rnr2 like 7)
- Rgs13 (regulator of G-protein signaling 13)
- Foxa2 (forkhead box A2)
- Csnk1d (casein kinase 1, delta)
- Stk33 (serine/threonine kinase 33)
- Lrrtm1 (leucine rich repeat transmembrane neuronal 1)
- Tagln3 (transgelin 3)
- Rxrg (retinoid X receptor gamma)
- Mobp (myelin-associated oligodendrocytic basic protein)
- Zfp608 (zinc finger protein 608)
- Rps7 (ribosomal protein S7)
- Pcbp4 (poly(rC) binding protein 4)
- Spsb4 (splA/ryanodine receptor domain and SOCS box containing 4)
- St6gal1 (beta galactoside alpha 2,6 sialyltransferase 1)
- Cibar2 (CBY1 interacting BAR domain containing 2)
- Chd7 (chromodomain helicase DNA binding protein 7)
- Onecut2 (one cut domain, family member 2)
- Rpl27 (ribosomal protein L27)
- Hspa8 (heat shock protein family A (Hsp70) member 8)
- Rnps1 (RNA binding protein with serine rich domain 1)
- Zfp451 (zinc finger protein 451)
- Cbx5 (chromobox 5)
- Lix1 (limb and CNS expressed 1)
- Mkrn3 (makorin, ring finger protein, 3)
- Rapgef6 (Rap guanine nucleotide exchange factor (GEF) 6)
- Rps6 (ribosomal protein S6)
- Tmcc1 (transmembrane and coiled coil domains 1)
- Rpl5 (ribosomal protein L5)
- Rpl13 (ribosomal protein L13)
- Rpl11 (ribosomal protein L11)
- Dusp23 (dual specificity phosphatase 23)
- Rcan2 (regulator of calcineurin 2)
- Rpl7a (ribosomal protein L7A)
- Med22 (mediator complex subunit 22)
- Kcnc1 (potassium voltage gated channel, Shaw-related subfamily, member 1)
- Tmem176b (transmembrane protein 176B)
- Tmem176a (transmembrane protein 176A)
- Plxnc1 (plexin C1)
- En1 (engrailed 1)
- Wt1 (WT1 transcription factor)
- Slc17a6 (solute carrier family 17 (sodium-dependent inorganic phosphate cotransporter), member 6)

Factor: Lmx1b (LIM homeobox transcription factor 1 beta)
